Gene set: negative regulation of protein ubiquitination
Species: Homo sapiens
Database: Harmonizome dataset GO Biological Process Annotations 2015
Description: Any process that stops, prevents, or reduces the frequency, rate or extent of the addition of ubiquitin groups to a protein. (Gene Ontology, GO_0031397)
Link: http://amigo.geneontology.org/amigo/term/GO:0031397
Set type: biological process

Genes (112):
- PSMF1 (proteasome inhibitor subunit 1)
- PARP10 (poly(ADP-ribose) polymerase family member 10)
- PSMA2 (proteasome 20S subunit alpha 2)
- PSMB2 (proteasome 20S subunit beta 2)
- PSMD4 (proteasome 26S subunit ubiquitin receptor, non-ATPase 4)
- PSMB10 (proteasome 20S subunit beta 10)
- UBE2C (ubiquitin conjugating enzyme E2 C)
- SPOPL (speckle type BTB/POZ protein like)
- PSMD12 (proteasome 26S subunit, non-ATPase 12)
- TNFAIP3 (TNF alpha induced protein 3)
- BUB3 (BUB3 mitotic checkpoint protein)
- LIMK1 (LIM domain kinase 1)
- PSMA4 (proteasome 20S subunit alpha 4)
- ARRB1 (arrestin beta 1)
- PARK7 (Parkinsonism associated deglycase)
- SMAD7 (SMAD family member 7)
- PELI3 (pellino E3 ubiquitin protein ligase family member 3)
- UBE2E1 (ubiquitin conjugating enzyme E2 E1)
- ARRB2 (arrestin beta 2)
- PSMB9 (proteasome 20S subunit beta 9)
- WNT1 (Wnt family member 1)
- BUB1B (BUB1 mitotic checkpoint serine/threonine kinase B)
- PSME1 (proteasome activator subunit 1)
- ATG5 (autophagy related 5)
- CDC23 (cell division cycle 23)
- CRY1 (cryptochrome circadian regulator 1)
- CDC16 (cell division cycle 16)
- ANAPC11 (anaphase promoting complex subunit 11)
- FBXO5 (F-box protein 5)
- PSMB5 (proteasome 20S subunit beta 5)
- HFE (homeostatic iron regulator)
- PSMD8 (proteasome 26S subunit, non-ATPase 8)
- ANAPC1 (anaphase promoting complex subunit 1)
- PSMD11 (proteasome 26S subunit, non-ATPase 11)
- PSMD2 (proteasome 26S subunit ubiquitin receptor, non-ATPase 2)
- DNAJA1 (DnaJ heat shock protein family (Hsp40) member A1)
- RASD2 (RASD family member 2)
- MAD2L1 (mitotic arrest deficient 2 like 1)
- PSMD10 (proteasome 26S subunit, non-ATPase 10)
- PSMD14 (proteasome 26S subunit, non-ATPase 14)
- ANAPC5 (anaphase promoting complex subunit 5)
- USP4 (ubiquitin specific peptidase 4)
- FZR1 (fizzy and cell division cycle 20 related 1)
- CDC20 (cell division cycle 20)
- PRKCG (protein kinase C gamma)
- PSMC6 (proteasome 26S subunit, ATPase 6)
- OGT (O-linked N-acetylglucosamine (GlcNAc) transferase)
- PSME3 (proteasome activator subunit 3)
- RPS27A (ribosomal protein S27a)
- TRIP12 (thyroid hormone receptor interactor 12)
- PSMB4 (proteasome 20S subunit beta 4)
- CHP1 (calcineurin like EF-hand protein 1)
- ANAPC4 (anaphase promoting complex subunit 4)
- BAG5 (BAG cochaperone 5)
- PSMB7 (proteasome 20S subunit beta 7)
- PSMD1 (proteasome 26S subunit, non-ATPase 1)
- UBC (ubiquitin C)
- PSMC3 (proteasome 26S subunit, ATPase 3)
- N4BP1 (NEDD4 binding protein 1)
- GTPBP4 (GTP binding protein 4)
- PSMC5 (proteasome 26S subunit, ATPase 5)
- UBA52 (ubiquitin A-52 residue ribosomal protein fusion product 1)
- PSMA5 (proteasome 20S subunit alpha 5)
- PSMD6 (proteasome 26S subunit, non-ATPase 6)
- UBE2D1 (ubiquitin conjugating enzyme E2 D1)
- ISG15 (ISG15 ubiquitin like modifier)
- UBB (ubiquitin B)
- PSMD7 (proteasome 26S subunit, non-ATPase 7)
- GCLC (glutamate-cysteine ligase catalytic subunit)
- PSME2 (proteasome activator subunit 2)
- ANAPC7 (anaphase promoting complex subunit 7)
- ANAPC2 (anaphase promoting complex subunit 2)
- PSMA7 (proteasome 20S subunit alpha 7)
- PRMT3 (protein arginine methyltransferase 3)
- PSMC1 (proteasome 26S subunit, ATPase 1)
- UBXN1 (UBX domain protein 1)
- PSMB3 (proteasome 20S subunit beta 3)
- OTUB1 (OTU deubiquitinase, ubiquitin aldehyde binding 1)
- VPS28 (VPS28 subunit of ESCRT-I)
- PSMA3 (proteasome 20S subunit alpha 3)
- SENP2 (SUMO specific peptidase 2)
- ANAPC10 (anaphase promoting complex subunit 10)
- PSMD5 (proteasome 26S subunit, non-ATPase 5)
- PSMC4 (proteasome 26S subunit, ATPase 4)
- PSMD13 (proteasome 26S subunit, non-ATPase 13)
- PSMB6 (proteasome 20S subunit beta 6)
- UFL1 (UFM1 specific ligase 1)
- TRIM39 (tripartite motif containing 39)
- PSMB1 (proteasome 20S subunit beta 1)
- UBR5 (ubiquitin protein ligase E3 component n-recognin 5)
- CAV1 (caveolin 1)
- USP44 (ubiquitin specific peptidase 44)
- ABL1 (ABL proto-oncogene 1, non-receptor tyrosine kinase)
- PER2 (period circadian regulator 2)
- PSMA6 (proteasome 20S subunit alpha 6)
- NXN (nucleoredoxin)
- PSMA1 (proteasome 20S subunit alpha 1)
- PSMD3 (proteasome 26S subunit, non-ATPase 3)
- PSMB8 (proteasome 20S subunit beta 8)
- CDK5 (cyclin dependent kinase 5)
- SOX4 (SRY-box transcription factor 4)
- CDC26 (cell division cycle 26)
- SUFU (SUFU negative regulator of hedgehog signaling)
- CDC27 (cell division cycle 27)
- SVBP (small vasohibin binding protein)
- PSMD9 (proteasome 26S subunit, non-ATPase 9)
- PSEN1 (presenilin 1)
- MAD2L2 (mitotic arrest deficient 2 like 2)
- PSMC2 (proteasome 26S subunit, ATPase 2)
- GLMN (glomulin)
- PML (PML nuclear body scaffold)
- PDCL3 (phosducin like 3)
